CHD1 (chromodomain helicase DNA binding protein 1) (part 6 of 6)
Homo sapiens, GTRD 20.06

Method: at least one ChIP-seq meta-cluster of the factor in the promoter, -1000 to +100 bp from the transcription start site

Bound genes, continued:
SLC35B4, SLC35C1, SLC35D1, SLC35D2, SLC35D3, SLC35D4, SLC35E1, SLC35E2B, SLC35E3, SLC35E4, SLC35F2, SLC35F3, SLC35F5, SLC35G1, SLC35G2, SLC35H1, SLC36A1, SLC36A4, SLC37A1, SLC37A2, SLC37A3, SLC37A4, SLC38A1, SLC38A10, SLC38A11,
SLC38A12, SLC38A2, SLC38A2-AS1, SLC38A4, SLC38A4-AS1, SLC38A5, SLC38A6, SLC38A7, SLC38A9, SLC39A1, SLC39A10, SLC39A11, SLC39A13, SLC39A13-AS1, SLC39A14, SLC39A3, SLC39A6, SLC39A7, SLC39A8, SLC39A9, SLC3A2, SLC40A1, SLC41A1, SLC41A2, SLC41A3,
SLC41A3-AS1, SLC43A1, SLC43A2, SLC44A1, SLC44A2, SLC44A3, SLC44A3-AS1, SLC44A4, SLC45A3, SLC46A1, SLC46A2, SLC48A1, SLC49A3, SLC49A4, SLC4A10, SLC4A11, SLC4A1AP, SLC4A2, SLC4A3, SLC4A4, SLC4A7, SLC50A1, SLC51A, SLC52A2, SLC5A4-AS1,
SLC5A6, SLC60A1, SLC60A2, SLC60A2-DT, SLC61A1, SLC66A1, SLC66A2, SLC66A3, SLC67A1, SLC67A1-AS, SLC6A1, SLC6A12, SLC6A15, SLC6A3, SLC6A4, SLC6A6, SLC6A8, SLC71A1, SLC71A2, SLC75A1, SLC7A11, SLC7A13, SLC7A6, SLC7A6OS, SLC7A7,
SLC7A8, SLC8A2, SLC8A3, SLC8B1, SLC9A1, SLC9A2, SLC9A3-OT1, SLC9A5, SLC9A7, SLC9A7P1, SLC9A8, SLC9B1, SLC9B2, SLC9D1, SLCO3A1, SLCO4A1, SLCO5A1, SLCO5A1-AS1, SLEAR, SLF1, SLF2, SLFN11, SLFN12, SLFN12L, SLFN13,
SLFN5, SLIRP, SLIRP-OT1, SLIT2, SLIT3, SLITRK1, SLITRK2, SLITRK3, SLITRK4, SLITRK5, SLK, SLMAP, SLTM, SLU7, SLX4, SLX4IP, SMAD1, SMAD2, SMAD3, SMAD4, SMAD5, SMAD6, SMAD7, SMAGP, SMAP1,
SMAP2, SMARCA1, SMARCA2, SMARCA4, SMARCAD1, SMARCAD1-DT, SMARCAL1, SMARCB1, SMARCC1, SMARCC2, SMARCD1, SMARCD2, SMARCD3, SMARCE1, SMC1A, SMC2, SMC3, SMC4, SMC5, SMC6, SMCHD1, SMCO4, SMCR8, SMDT1, SMG1,
SMG1P1, SMG1P3, SMG1P5, SMG5, SMG6, SMG7, SMG7-AS1, SMG8, SMG9, SMIM12, SMIM13, SMIM14, SMIM14-DT, SMIM15, SMIM19, SMIM2-AS1, SMIM20, SMIM22, SMIM23, SMIM26, SMIM29-AS1, SMIM30, SMIM32, SMIM43, SMIM7,
SMKR1, SMNDC1, SMNP, SMOC1, SMPD1, SMPD2, SMPD3, SMPD4, SMPD4BP, SMPD4P1, SMPDL3A, SMPDL3B, SMS, SMTN, SMUG1, SMURF1, SMURF2, SMYD2, SMYD3, SMYD4, SMYD5, SNAI1, SNAI3, SNAI3-AS1, SNAP23,
SNAP25, SNAP25-AS1, SNAP29, SNAP47, SNAP91, SNAPC2, SNAPC3, SNAPC4, SNAPC5, SNAPC5P1, SNCA, SNCAIP, SNCB, SND1, SNF8, SNHG1, SNHG10, SNHG11, SNHG12, SNHG15, SNHG16, SNHG17, SNHG18, SNHG19, SNHG20,
SNHG21, SNHG26, SNHG29, SNHG3, SNHG31, SNHG32, SNHG33, SNHG4, SNHG5, SNHG7, SNHG8, SNORA10, SNORA13, SNORA14B, SNORA16A, SNORA17A, SNORA17B, SNORA20B, SNORA21, SNORA21B, SNORA24, SNORA24B, SNORA26, SNORA31B, SNORA33,
SNORA38, SNORA3A, SNORA4, SNORA40, SNORA44, SNORA48, SNORA50C, SNORA51, SNORA52, SNORA54, SNORA56, SNORA57, SNORA6, SNORA63, SNORA63B, SNORA64, SNORA65, SNORA68, SNORA70, SNORA70I, SNORA71C, SNORA71D, SNORA71E, SNORA73A, SNORA73B,
SNORA74D, SNORA77B, SNORA78, SNORA7A, SNORA80B, SNORA81, SNORA84, SNORA9, SNORD100, SNORD101, SNORD104, SNORD105, SNORD110, SNORD115-4, SNORD115-42, SNORD118, SNORD12, SNORD12B, SNORD12C, SNORD14B, SNORD14C, SNORD14D, SNORD14E, SNORD15A, SNORD15B,
SNORD16, SNORD18A, SNORD18B, SNORD18C, SNORD1A, SNORD1C, SNORD2, SNORD22, SNORD23, SNORD24, SNORD25, SNORD26, SNORD27, SNORD28, SNORD30, SNORD32A, SNORD33, SNORD34, SNORD35A, SNORD35B, SNORD36A, SNORD36B, SNORD36C, SNORD38A, SNORD38B,
SNORD38D, SNORD3J, SNORD42A, SNORD42B, SNORD43, SNORD45A, SNORD45B, SNORD45C, SNORD46, SNORD48, SNORD49A, SNORD4A, SNORD4B, SNORD50B, SNORD52, SNORD53B, SNORD54, SNORD55, SNORD56, SNORD57, SNORD58A, SNORD58B, SNORD59A, SNORD60, SNORD61,
SNORD65, SNORD72, SNORD83A, SNORD83B, SNORD84, SNORD86, SNORD87, SNORD88C, SNORD93, SNORD95, SNORD96A, SNPH, SNRK, SNRNP200, SNRNP25, SNRNP27, SNRNP35, SNRNP40, SNRNP70, SNRPA, SNRPA1, SNRPA1-DT, SNRPB, SNRPC, SNRPD2,
SNRPD3, SNRPE, SNRPF-DT, SNRPG, SNRPN, SNTA1, SNTB1, SNTB2, SNTG1, SNTG2, SNTG2-AS1, SNU13, SNUPN, SNURF, SNX1, SNX10, SNX11, SNX13, SNX14, SNX15, SNX16, SNX17, SNX18, SNX21, SNX24,
SNX25, SNX29, SNX3, SNX30, SNX30-DT, SNX33, SNX4, SNX5, SNX6, SNX7, SNX8, SNX9, SOAT1, SOBP, SOCS1, SOCS2, SOCS2-AS1, SOCS3, SOCS3-DT, SOCS4, SOCS5, SOCS5P5, SOCS6, SOCS7, SOD1,
SOD2, SOD3, SON, SORBS1, SORBS2, SORBS2-AS1, SORBS3, SORCS1, SORCS2, SORD, SORL1-AS1, SORT1, SOS1, SOS2, SOWAHB, SOWAHC, SOX1, SOX12, SOX13, SOX18, SOX2-OT, SOX21, SOX21-AS1, SOX30, SOX5,
SOX6, SOX8, SOX9, SOX9-AS1, SP1, SP100, SP110, SP140, SP140L, SP2, SP3, SP4, SP6, SP8, SPACA6, SPACA9, SPAG1, SPAG16, SPAG17, SPAG4, SPAG5, SPAG6, SPAG7, SPAG8, SPAG9,
SPARC, SPARCL1, SPART, SPART-AS1, SPAST, SPATA1, SPATA13, SPATA17, SPATA18, SPATA2, SPATA20, SPATA25, SPATA4, SPATA41, SPATA6, SPATA7, SPATA8-AS1, SPATC1L, SPATS2, SPATS2L, SPC24, SPC25, SPCS1, SPCS2, SPCS3-AS1,
SPDL1, SPECC1, SPECC1-DT, SPECC1L, SPEG, SPEN, SPEN-AS1, SPESP1, SPG21, SPHK1, SPHK2, SPICE1, SPIDR, SPIN1, SPINDOC, SPINK2, SPINK9, SPINT1, SPINT1-AS1, SPINT2, SPIRE1, SPIRE2, SPMIP1, SPMIP4, SPMIP5,
SPN, SPNS1, SPNS2, SPOCD1, SPOCK1, SPOCK3, SPOPL, SPP1, SPPL2A, SPPL2B, SPPL3, SPR, SPRED1, SPRED2, SPRED3, SPRING1, SPRTN, SPRY1, SPRY2, SPRY4, SPRYD3, SPRYD4, SPSB1, SPSB3, SPTA1,
SPTAN1, SPTB, SPTBN1, SPTBN2, SPTBN4, SPTBN5, SPTLC1, SPTSSA, SPTSSB, SPX, SQLE-DT, SQSTM1, SRA1, SRBD1, SRC, SRCAP, SRCAP-AS1, SRCIN1, SRD5A1, SRD5A3, SRD5A3-AS1, SREBF1, SREBF2, SREK1, SREK1IP1,
SRF, SRFBP1, SRGAP1, SRGAP2, SRGAP3, SRGN, SRI, SRM, SRMS, SRP14, SRP14-DT, SRP19, SRP54, SRP68, SRP72, SRP9, SRPK1, SRPK2, SRPK2P1, SRPRA, SRPRB, SRPX, SRR, SRRD, SRRM1,
SRRM2, SRRM2-AS1, SRRM3, SRRM5, SRRT, SRSF1, SRSF10, SRSF11, SRSF2, SRSF3, SRSF4, SRSF5, SRSF6, SRSF7, SRSF8, SRSF9, SRXN1, SS18, SS18L1, SS18L2, SSB, SSBL5P, SSBP1, SSBP2, SSBP3,
SSBP4, SSC4D, SSC5D, SSH1, SSH2, SSNA1, SSPOP, SSR2, SSR3, SSR4, SSR4P1, SSRP1, SSTR5-AS1, SSU72, SSU72-AS1, SSX2IP, ST13, ST20, ST20-MTHFS, ST3GAL1, ST3GAL2, ST3GAL3, ST3GAL4, ST3GAL5, ST3GAL6,
ST6GAL1, ST6GAL2, ST6GALNAC2, ST6GALNAC6, ST7-AS1, ST7-OT4, ST7L, ST8SIA1, ST8SIA2, ST8SIA5, ST8SIA6, ST8SIA6-AS1, STAB1, STAC, STAG1, STAG1-DT, STAG2, STAG3L3, STAG3L4, STAG3L5P, STAM, STAM-DT, STAM2, STAMBP, STAP2,
STARD10, STARD13, STARD3NL, STARD4, STARD4-AS1, STARD5, STARD6, STARD7, STARD9, STAT1, STAT2, STAT3, STAT4, STAT4-AS1, STAT5A, STAT5B, STAT6, STAU1, STAU2, STC1, STC2, STEAP2, STEAP2-AS1, STEAP3, STEAP4,
STEEP1, STIL, STIM1, STIM1-AS1, STIM2, STIM2-AS1, STIMATE, STIMATE-MUSTN1, STING1, STIP1, STK10, STK11, STK11IP, STK16, STK17A, STK17B, STK24, STK25, STK3, STK32A, STK32B, STK32C, STK33, STK35, STK36,
STK4, STK4-DT, STK40, STKLD1, STMN1, STMN2, STMN3, STMP1, STN1, STOM, STOML1, STOML2, STON2, STOX1, STPG1, STPG2, STPG3-AS1, STRA6, STRADA, STRADB, STRAP, STRBP, STRIP1, STRIP2, STRN,
STRN3, STRN4, STT3A, STT3A-AS1, STT3B, STUB1, STUB1-DT, STUM, STX10, STX11, STX16, STX16-NPEPL1, STX18, STX18-AS1, STX1A, STX1B, STX3, STX4, STX5, STX5-DT, STX6, STX8, STXBP1, STXBP2, STXBP3,
STXBP4, STXBP5, STXBP5-AS1, STXBP5L, STYK1, STYX, STYXL1, SUB1, SUCLA2, SUCLA2-AS1, SUCLG1, SUCLG2, SUCLG2-DT, SUCO, SUDS3, SUFU, SUGCT, SUGP1, SUGP2, SUGT1, SUGT1-DT, SUGT1P1, SUGT1P3, SUGT1P4-STRA6LP, SUGT1P4-STRA6LP-CCDC180,
SULF1, SULF2, SULT1A1, SULT6B1, SUMF2, SUMO1, SUMO2, SUMO2P12, SUMO2P19, SUMO3, SUN1, SUN2, SUOX, SUPT16H, SUPT20H, SUPT3H, SUPT4H1, SUPT5H, SUPT6H, SUPT7L, SUPV3L1, SURF1, SURF2, SURF4, SURF6,
SUSD1, SUSD4, SUSD5, SUSD6, SUV39H1, SUV39H2, SUZ12, SV2B, SV2C, SVBP, SVEP1, SVIL, SVIL-AS1, SVIP, SWI5, SWSAP1, SWT1, SYAP1, SYBU, SYCP2, SYCP2L, SYDE1, SYDE2, SYF2, SYF2P2,
SYK, SYMPK, SYN1, SYN2, SYN3, SYNC, SYNCRIP, SYNE1, SYNE1-AS1, SYNE2, SYNE3-AS1, SYNE4, SYNGAP1, SYNGR1, SYNGR2, SYNGR3, SYNGR4, SYNJ1, SYNJ2, SYNPO2, SYNRG, SYP, SYPL1, SYPL1P2, SYPL2,
SYS1, SYS1-DBNDD2, SYT1, SYT11, SYT14, SYT16, SYT17, SYT2, SYT3, SYT4, SYT5, SYT6, SYT7, SYT8, SYT9-AS1, SYTL1, SYTL2, SYTL3, SYVN1, SZRD1, SZT2, TAB1, TAB2, TAC1, TACC1,
TACC2, TACC3, TACO1, TACR3-AS1, TACSTD2, TADA2A, TADA3, TAF1, TAF10, TAF11, TAF12, TAF13, TAF15, TAF1A, TAF1A-AS1, TAF1B, TAF1C, TAF1D, TAF2, TAF3, TAF4, TAF4B, TAF5, TAF5L, TAF6,
TAF6L, TAF7, TAF8, TAF9, TAFA2, TAFAZZIN, TAGAP-AS1, TAGLN, TAGLN2, TAGLN3, TAL1, TALDO1, TANC1, TANGO2, TANGO6, TANK, TAOK1, TAOK2, TAOK3, TAP1, TAP2, TAPBP, TAPBPL, TAPT1, TAPT1-AS1,
TARBP2, TARDBP, TARID, TARS1, TARS2, TAS1R1, TAS2R62P, TASOR, TASOR2, TASP1, TATDN1, TATDN2, TATDN3, TAX1BP1, TAX1BP1-AS1, TAX1BP3, TBC1D1, TBC1D10A, TBC1D13, TBC1D14, TBC1D15, TBC1D16, TBC1D17, TBC1D19, TBC1D2,
TBC1D20, TBC1D22A, TBC1D22B, TBC1D23, TBC1D24, TBC1D2B, TBC1D30, TBC1D31, TBC1D32, TBC1D5, TBC1D8, TBC1D8-AS1, TBC1D9, TBC1D9B, TBCB, TBCC, TBCCD1, TBCD, TBCEL, TBCK, TBILA, TBK1, TBKBP1, TBL1X, TBL1XR1,
TBL1Y, TBL2, TBL3, TBP, TBPL1, TBR1, TBX1, TBX15, TBX18, TBX19, TBX2, TBX3, TBX4, TBX5, TBX5-AS1, TBX6, TBXA2R, TBXAS1, TC2N, TCAIM, TCAM1P, TCEA1, TCEA2, TCEA3, TCEAL4,
TCEAL9, TCEANC, TCEANC2, TCERG1, TCERG1L, TCF12, TCF19, TCF24, TCF25, TCF3, TCF4, TCF7, TCF7L1, TCF7L2, TCFL5, TCHP, TCIM, TCL1A, TCOF1, TCP1, TCP11L1, TCP11L2, TCTA, TCTN1, TDG,
TDH, TDH-AS1, TDP1, TDP2, TDRD3, TDRD7, TDRKH, TDRKH-AS1, TDRP, TEAD1, TEAD2, TEAD3, TEAD4, TECPR2, TECR, TECRP2, TEDC1, TEDC2, TEF, TEFM, TEKT2, TEKTIP1, TELO2, TEN1, TEN1-CDK3,
TENM2, TENM3, TENM4, TENM4-AS1, TENT2, TENT4A, TENT4B, TENT5A, TENT5C-DT, TEP1, TEPSIN, TERF1, TERF2, TERT, TESC, TESK1, TESMIN, TET1, TET2, TET3, TEX10, TEX14, TEX2, TEX261, TEX264,
TEX29, TEX30, TEX38, TEX41, TEX52, TEX56P, TEX9, TF, TFAM, TFAP2A, TFAP2B, TFAP2C, TFAP2E-AS1, TFAP4, TFB1M, TFB2M, TFCP2, TFEB, TFG, TFIP11, TFIP11-DT, TFPI, TFPI2, TFPT, TFR2,
TFRC, TGFA, TGFA-IT1, TGFB1, TGFB1I1, TGFB2, TGFB3, TGFBI, TGFBR1, TGFBR3, TGFBR3L, TGFBRAP1, TGIF1, TGIF2, TGIF2-RAB5IF, TGOLN2, TGS1, TH2LCRR, THADA, THAP1, THAP10, THAP11, THAP12, THAP2, THAP4,
THAP5, THAP6, THAP7, THAP7-AS1, THAP8, THAP9, THAP9-AS1, THBS1, THBS3, THBS3-AS1, THBS4, THEM4, THEM6, THG1L, THOC1, THOC3, THOC5, THOC6, THOC7, THRAP3, THRB, THSD4, THTPA, THUMPD2, THUMPD3,
THUMPD3-AS1, THY1, THYN1, TIA1, TIAL1, TIAM1-AS1, TIAM2, TICAM1, TICAM2, TICRR, TIE1, TIFA, TIGAR, TIGD1, TIGD2, TIGD3, TIGD4, TIGD5, TIGD6, TIGD7, TIMELESS, TIMM10, TIMM10B, TIMM13, TIMM17A,
TIMM17B, TIMM21, TIMM23, TIMM29, TIMM44, TIMM50, TIMM8B, TIMM9, TIMMDC1, TIMP1, TIMP4, TINF2, TIPARP, TIPE1, TIPIN, TIPRL, TIRAP, TIRAP-AS1, TJP1, TJP2, TJP3, TK1, TK2, TKFC, TKT,
TLCD1, TLCD3A, TLCD3B, TLCD4, TLCD4-RWDD3, TLDC2, TLE1, TLE1-DT, TLE2, TLE3, TLE4, TLE5, TLE6, TLE7, TLK1, TLK2, TLL1, TLL2, TLN1, TLN2, TLNRD1, TLR1, TLR3, TLR5, TLX1,
TLX1NB, TM2D1, TM2D2, TM2D3, TM4SF1, TM4SF1-AS1, TM4SF19-AS1, TM6SF1, TM7SF2, TM7SF3, TM9SF1, TM9SF3, TM9SF4, TMA16, TMA7, TMBIM1, TMBIM4, TMBIM6, TMC4, TMC5, TMC5-AS1, TMC6, TMC7, TMC8, TMCC1,
TMCC1-DT, TMCC2, TMCO1, TMCO4, TMED1, TMED2, TMED3, TMED4, TMED5, TMED7, TMED7-TICAM2, TMED8, TMED9, TMEFF2, TMEM100, TMEM101, TMEM102, TMEM105, TMEM106A, TMEM106B, TMEM106C, TMEM109-DT, TMEM11, TMEM11-DT, TMEM114,
TMEM116, TMEM117, TMEM120A, TMEM120B, TMEM123, TMEM123-DT, TMEM126A, TMEM126B, TMEM127, TMEM128, TMEM129, TMEM130, TMEM131, TMEM131L, TMEM132A, TMEM132B, TMEM132D, TMEM132E, TMEM132E-DT, TMEM134, TMEM135, TMEM138, TMEM141, TMEM143, TMEM144,
TMEM145, TMEM147, TMEM147-AS1, TMEM14A, TMEM14B, TMEM14B-DT, TMEM14C, TMEM150A, TMEM154, TMEM156, TMEM158, TMEM160, TMEM161B, TMEM161B-DT, TMEM163, TMEM164, TMEM165, TMEM167A, TMEM167B, TMEM167B-DT, TMEM168, TMEM169, TMEM17, TMEM170A, TMEM170B,
TMEM171, TMEM175, TMEM177, TMEM178A, TMEM178B, TMEM179, TMEM179B, TMEM18, TMEM18-DT, TMEM182, TMEM183A, TMEM184A, TMEM184B, TMEM186, TMEM187, TMEM191A, TMEM198, TMEM198B, TMEM200A, TMEM200B, TMEM200C, TMEM201, TMEM205, TMEM208, TMEM209,
TMEM210, TMEM214, TMEM215, TMEM216, TMEM217, TMEM218, TMEM219, TMEM220, TMEM220-AS1, TMEM222, TMEM223, TMEM229B, TMEM230, TMEM231, TMEM235, TMEM237, TMEM240, TMEM242, TMEM243, TMEM248, TMEM25, TMEM250, TMEM253, TMEM256, TMEM258,
TMEM259, TMEM26-AS1, TMEM260, TMEM263, TMEM263-DT, TMEM266, TMEM267, TMEM268, TMEM271, TMEM273, TMEM30A-DT, TMEM33, TMEM35B, TMEM37, TMEM38A, TMEM38B, TMEM39A, TMEM39B, TMEM41A, TMEM41B, TMEM42, TMEM43, TMEM44, TMEM50A, TMEM50B,
TMEM51, TMEM51-AS1, TMEM52, TMEM54, TMEM59, TMEM60, TMEM61, TMEM62, TMEM63A, TMEM63B, TMEM63C, TMEM64, TMEM67, TMEM68, TMEM69, TMEM70, TMEM79, TMEM80, TMEM82, TMEM87A, TMEM87B, TMEM89, TMEM8B, TMEM9, TMEM91,
TMEM94, TMEM97, TMEM9B, TMF1, TMLHE, TMOD1, TMOD2, TMOD3, TMPO, TMPO-AS1, TMPOP2, TMPPE, TMPRSS12, TMSB10, TMSB4X, TMSB4Y, TMT1A, TMTC1, TMTC2, TMTC3, TMTC4, TMUB2, TMX2, TMX2-CTNND1, TMX3,
TMX4, TNC, TNFAIP1, TNFAIP2, TNFAIP3, TNFAIP8, TNFRSF10A, TNFRSF10A-DT, TNFRSF10B, TNFRSF10B-AS1, TNFRSF10D, TNFRSF11B, TNFRSF12A, TNFRSF13C, TNFRSF19, TNFRSF1A, TNFRSF1B, TNFRSF21, TNFRSF8, TNFSF9, TNIK, TNIP1, TNIP2, TNK1, TNK2,
TNKS, TNKS2, TNKS2-DT, TNNC2, TNNI1, TNNI2, TNNI3, TNPO1, TNPO2, TNPO3, TNRC18, TNRC6A, TNRC6B, TNRC6C, TNS1, TNS2, TNS2-AS1, TNS3, TNXB, TOB1, TOB1-AS1, TOB2, TOE1, TOGARAM1, TOGARAM2,
TOLLIP, TOM1L2, TOMM20, TOMM22, TOMM40, TOMM40L, TOMM5, TOMM6, TOMM7, TOMM70, TONSL, TOP1, TOP1MT, TOP2A, TOP2B, TOP3A, TOP3B, TOP6BL, TOPBP1, TOPORS, TOR1A, TOR1AIP1, TOR1B, TOR2A, TOR3A,
TOR4A, TOX, TOX-DT, TOX2, TOX4, TP53, TP53BP1, TP53BP2, TP53I11, TP53I13, TP53I3, TP53INP1, TP53INP2, TP53RK, TP53TG1, TP53TG5, TP73, TPBG, TPCN2, TPD52, TPD52L2, TPGS2, TPI1, TPI1P2, TPM1,
TPM2, TPM3, TPM3P9, TPM4, TPMT, TPMTP4, TPP1, TPP2, TPR, TPRA1, TPRG1L, TPRG1LP1, TPRN, TPSP1, TPSP2, TPST1, TPT1, TPTEP1, TPX2, TRA2A, TRA2B, TRABD, TRABD-AS1, TRABD2B, TRADD,
TRAF1, TRAF2, TRAF3IP2, TRAF3IP2-AS1, TRAF4, TRAF5, TRAF7, TRAJ27, TRAJ28, TRAJ32, TRAJ33, TRAJ35, TRAJ48, TRAJ53, TRAJ54, TRAJ56, TRAJ57, TRAJ59, TRAJ60, TRAK1, TRAK2, TRAM1, TRAM2, TRAM2-AS1, TRANK1,
TRAP1, TRAPPC10, TRAPPC11, TRAPPC13, TRAPPC14, TRAPPC2, TRAPPC2B, TRAPPC2L, TRAPPC3, TRAPPC4, TRAPPC6A, TRAPPC6B, TRAPPC8, TRAPPC9, TRBJ2-1, TRBJ2-2, TRBJ2-2P, TRBJ2-3, TRBJ2-4, TRBJ2-5, TRBJ2-6, TRBJ2-7, TRBV16, TRBV19, TRBV27,
TRBV5-1, TRCR1, TRD-AS1, TRDMT1, TREH, TREML4, TRERF1, TREX1, TREX2, TRGV7, TRHDE, TRHR, TRIAP1, TRIB1, TRIB2, TRIB3, TRIL, TRIM11, TRIM13, TRIM14, TRIM16, TRIM17, TRIM2, TRIM22, TRIM23,
TRIM24, TRIM25, TRIM26, TRIM27, TRIM28, TRIM3, TRIM32, TRIM33, TRIM35, TRIM36, TRIM37, TRIM39, TRIM4, TRIM41, TRIM44, TRIM45, TRIM46, TRIM47, TRIM52, TRIM55, TRIM56, TRIM59, TRIM59-IFT80, TRIM6, TRIM6-TRIM34,
TRIM62, TRIM65, TRIM68, TRIM69, TRIM7, TRIM71, TRIM8, TRIM9, TRIO, TRIOBP, TRIP10, TRIP11, TRIP12, TRIP13, TRIP4, TRIP6, TRIQK, TRIR, TRIT1, TRMO, TRMT1, TRMT10C, TRMT11, TRMT112, TRMT13,
TRMT1L, TRMT2A, TRMT44, TRMT5, TRMT6, TRMT61A, TRMT61B, TRMT9B, TRMU, TRNAU1AP, TRNP1, TRNT1, TRO, TROAP, TRPC1, TRPC3, TRPC4, TRPC4AP, TRPM2, TRPM3, TRPM4, TRPM6, TRPM7, TRPS1, TRPT1,
TRPV4, TRRAP, TRUB1, TRUB2, TSACC, TSC1, TSC2, TSC22D1, TSC22D1-AS1, TSC22D2, TSC22D3, TSC22D4, TSEN15, TSEN2, TSEN34, TSEN54, TSFM, TSG101, TSGA10, TSHR, TSHZ1, TSHZ3, TSKU, TSKU-AS1, TSLIG1,
TSLIG2, TSLIG3B, TSLIG3C, TSLP, TSN, TSNARE1, TSNAX, TSNAX-DISC1, TSNAX-DT, TSNAXIP1, TSPAN1, TSPAN10, TSPAN11, TSPAN12, TSPAN14, TSPAN17, TSPAN18, TSPAN2, TSPAN3, TSPAN31, TSPAN32, TSPAN33, TSPAN4, TSPAN5, TSPAN7,
TSPAN9, TSPEAR, TSPO, TSPOAP1, TSPOAP1-AS1, TSPY26P, TSPYL1, TSPYL2, TSPYL4, TSR1, TSR2, TSR3, TSSC2, TSSC4, TSSK3, TSSK5P, TSSK6, TST, TSTD1, TSTD2, TSTD3, TTBK1, TTBK2, TTC12, TTC12-DT,
TTC13, TTC14, TTC14-DT, TTC16, TTC17, TTC19, TTC21A, TTC21B, TTC23, TTC23L-AS1, TTC27, TTC28, TTC28-AS1, TTC3, TTC31, TTC32, TTC36, TTC36-AS1, TTC39A, TTC39C, TTC39C-AS1, TTC4, TTC41P, TTC6, TTC7A,
TTC8, TTC9, TTC9-DT, TTC9C, TTF1, TTF2, TTI1, TTK, TTL, TTLL1, TTLL11, TTLL12, TTLL13, TTLL3, TTLL4, TTLL5, TTLL7, TTLL9, TTPA, TTYH1, TTYH2, TTYH3, TUB, TUBA1A, TUBA1B,
TUBA1C, TUBA3FP, TUBA4A, TUBAP2, TUBB, TUBB2A, TUBB3, TUBB4A, TUBB4B, TUBB6, TUBB8, TUBB8P4, TUBD1, TUBE1, TUBG1, TUBG2, TUBGCP2, TUBGCP3, TUBGCP4, TUBGCP5, TUBGCP6, TUFM, TUFT1, TULP2, TULP3,
TULP4, TUNAR, TUSC2, TUSC3, TUT1, TUT7, TVP23B, TWF1, TWF2, TWF2-DT, TWIST1, TWNK, TWSG1, TWSG1-DT, TXLNA, TXLNGY, TXN, TXN2, TXNDC11, TXNDC12, TXNDC15, TXNDC16, TXNDC17, TXNDC2, TXNDC5,
TXNDC9, TXNIP, TXNL1, TXNL4A, TXNL4B, TXNRD1, TXNRD2, TYK2, TYMP, TYMS, TYRO3, TYROBP, TYSND1, TYW1, TYW1B, TYW2, TYW3, TYW5, TZMP1, U2AF1L4, U2AF2, U2SURP, U2SURP-AS1, U47924.1, U47924.2,
U62317.2, UACA, UAP1, UAP1L1, UBA1, UBA2, UBA5, UBA52, UBA6, UBA6-DT, UBAC1, UBAC2, UBAC2-AS1, UBALD1, UBALD2, UBAP1, UBAP2, UBAP2L, UBASH3A, UBASH3B, UBB, UBC, UBE2A, UBE2B, UBE2C,
UBE2D1, UBE2D2, UBE2D3, UBE2D4, UBE2E1, UBE2E2, UBE2E2-DT, UBE2E3, UBE2G1, UBE2G2, UBE2H, UBE2I, UBE2I-AS1, UBE2J1, UBE2J2, UBE2K, UBE2L3, UBE2L5, UBE2L6, UBE2M, UBE2N, UBE2Q1, UBE2Q2, UBE2Q2P1, UBE2R2,
UBE2S, UBE2T, UBE2V1, UBE2V1P4, UBE2V2, UBE2W, UBE2Z, UBE3A, UBE3B, UBE3C, UBE3D, UBE4A, UBE4B, UBFD1, UBIAD1, UBL4A, UBL5, UBL7, UBL7-DT, UBLCP1, UBN1, UBN2, UBP1, UBQLN1, UBQLN1-AS1,
UBQLN2, UBQLN4, UBR1, UBR4, UBR5, UBR7, UBTD1, UBTD2, UBTF, UBXN1, UBXN10, UBXN10-AS1, UBXN11, UBXN2A, UBXN2B, UBXN4, UBXN6, UBXN7, UBXN7-AS1, UBXN8, UCHL1, UCHL1-DT, UCHL3, UCHL5, UCK1,
UCK2, UCKL1, UCP1, UCP2, UEVLD, UFC1, UFD1, UFD1-AS1, UFL1, UFM1, UFSP1, UFSP2, UGCG, UGDH, UGDH-AS1, UGGT1, UGGT2, UGP2, UGT1A5, UGT2B7, UGT3A1, UGT3A2, UGT8, UHMK1, UHRF1,
UHRF2, UIMC1, ULBP1, ULK1, ULK3, ULK4, UMAD1, UMOD, UMODL1, UMPS, UNC119, UNC119B, UNC13A, UNC13B, UNC13D, UNC45A, UNC50, UNC5A, UNC5B, UNC5D, UNC79, UNC80, UNC93B1, UNG, UNK,
UNKL, UPF1, UPF2, UPF3A, UPK2, UPK3A, UPP2, UQCC1, UQCC3, UQCC4, UQCC5, UQCC6, UQCR10, UQCR11, UQCRB, UQCRB-AS1, UQCRC1, UQCRC2, UQCRFS1, UQCRFS1-DT, UQCRH, UQCRQ, URAHP, URB1, URB2,
URGCP, URGCP-MRPS24, URM1, UROD, UROS, USB1, USE1, USF1, USF2, USF3, USO1, USP1, USP10, USP11, USP12, USP13, USP14, USP15, USP17L18, USP17L24, USP19, USP2, USP2-AS1, USP20, USP21,
USP22, USP24, USP25, USP28, USP3, USP3-AS1, USP30, USP32, USP33, USP34, USP34-DT, USP35, USP36, USP37, USP38, USP38-DT, USP39, USP4, USP40, USP42, USP43, USP44, USP45, USP46, USP46-DT,
USP47, USP48, USP49, USP5, USP51, USP53, USP54, USP6NL-AS1, USP7, USP7-AS1, USP8, USP9X, USPL1, UST, UTP11, UTP14A, UTP15, UTP18, UTP23, UTP25, UTP3, UTP4, UTP6, UTRN, UTS2,
UTS2B, UVRAG, UVSSA, UXS1, UXT, UXT-AS1, VAC14, VAMP1, VAMP2, VAMP3, VAMP4, VAMP8, VANGL1, VANGL2, VAPA, VAPB, VARS2, VASH1, VASH2, VASN, VASP, VAT1, Vault, VAV2, VAV3,
VAX1, VAX2, VCAN, VCF1, VCP, VCPIP1, VCPKMT, VDAC1, VDAC2, VDAC3, VDR, VEGFA, VEGFC, VENTX, VEPH1, VEZF1, VEZT, VGLL3, VGLL4, VHL, VILL, VIM, VIM-AS1, VIPAS39, VIPR1,
VIRMA, VIRMA-DT, VKORC1, VKORC1L1, VLDLR, VLDLR-AS1, VMA12, VMA22, VMAC, VMP1, VN1R11P, VNN3P, VOPP1, VPS13A-AS1, VPS13B, VPS13B-DT, VPS13D, VPS26A, VPS26B, VPS26C, VPS28, VPS29, VPS33A, VPS33B, VPS33B-DT,
VPS35, VPS35L, VPS36, VPS37A, VPS37B, VPS37C, VPS39, VPS45, VPS4A, VPS4B, VPS51, VPS52, VPS53, VPS54, VPS8, VPS9D1, VPS9D1-AS1, VRK2, VRK3, VRTN, VSIG10, VSIG10L, VSIG2, VSIR, VSNL1,
VSTM2A, VSTM2B, VSTM2B-DT, VTA1, VTI1A, VTI1B, VTN, VTRNA1-1, VTRNA1-2, VTRNA1-3, VWA1, VWA3A, VWA3B, VWA5A, VWA7, VWA8, VWA8-AS1, VWC2, VWC2L, VWCE, VWDE, VXN, WAC, WAPL, WAPL-DT,
WARS1, WARS2, WARS2-AS1, WAS, WASF1, WASF2, WASH3P, WASHC2A, WASHC2C, WASHC2FP, WASHC4, WASHC5, WASL, WASL-DT, WBP1, WBP11, WBP2, WBP4, WDCP, WDFY2, WDFY3, WDFY3-AS2, WDHD1, WDPCP, WDR1,
WDR11, WDR11-DT, WDR12, WDR13, WDR17, WDR18, WDR19, WDR20, WDR24, WDR25, WDR26, WDR27, WDR3, WDR31, WDR33, WDR35, WDR35-DT, WDR36, WDR37, WDR38, WDR4, WDR41, WDR43, WDR44, WDR45,
WDR45B, WDR46, WDR47, WDR48, WDR49, WDR5, WDR53, WDR54, WDR55, WDR59, WDR5B, WDR5B-DT, WDR6, WDR62, WDR64, WDR7, WDR70, WDR72, WDR73, WDR74, WDR75, WDR77, WDR81, WDR82, WDR83,
WDR83OS, WDR87, WDR89, WDR90, WDR91, WDSUB1, WDTC1, WEE1, WEE2-AS1, WFDC2, WFDC3, WFIKKN1, WHAMM, WHR1, WHRN, WHSC1L2P, WIF1, WIPF1, WIPF2, WIPF3, WIPI1, WIZ, WLS, WNK1, WNK2,
WNK3, WNK4, WNT1, WNT10A, WNT11, WNT2, WNT2B, WNT3, WNT4, WNT5A, WNT5A-AS1, WNT5B, WNT6, WNT9A, WNT9B, WRAP53, WRAP73, WRNIP1, WSB1, WSB2, WSCD1, WSCD2, WT1, WT1-AS, WTAP,
WTIP, WWC1, WWC2, WWC2-AS2, WWP1, WWP1-AS1, WWTR1, WWTR1-AS1, XAB2, XAF1, XBP1, XDH, XIAP, XIRP2, XIST, XKR4, XKR5, XKR6, XKR9, XNDC1N, XPC, XPNPEP1, XPNPEP3, XPO1, XPO4,
XPO5, XPO6, XPO7, XPOT, XPR1, XRCC1, XRCC2, XRCC3, XRCC4, XRCC5, XRCC6, XRN1, XRN2, XRRA1, XTBD1, XXYLT1, XYLB, YAE1, YAE1-DT, YAF2, YAP1, YAP1-DT, YARS1, YARS2, YBEY,
YBX1, YBX3, YES1, YIF1A, YIF1B, YIPF2, YIPF3, YIPF4, YIPF5, YIPF6, YIPF7, YJEFN3, YJU2, YJU2B, YKT6, YLPM1, YME1L1, YPEL1, YPEL2, YPEL3, YPEL5, YRDC, YTHDC1, YTHDC2, YTHDF2,
YTHDF3, YWHAE, YWHAH, YWHAH-AS1, YWHAQ, YWHAZ, YY1, YY1AP1, Y_RNA, Z82185.1, Z82244.2, Z93241.1, Z93930.2, Z94721.1, Z96074.1, Z97200.1, Z97205.2, Z98752.4, Z98884.1, Z99572.1, Z99774.1, ZACN, ZAR1L, ZBED1, ZBED11,
ZBED3, ZBED3-AS1, ZBED5, ZBED5-AS1, ZBED6, ZBED8L, ZBTB1, ZBTB10, ZBTB11, ZBTB11-AS1, ZBTB14, ZBTB16, ZBTB17, ZBTB18, ZBTB2, ZBTB20, ZBTB20-AS4, ZBTB21, ZBTB22, ZBTB24, ZBTB25, ZBTB26, ZBTB3, ZBTB34, ZBTB35,
ZBTB37, ZBTB38, ZBTB39, ZBTB4, ZBTB41, ZBTB42, ZBTB43, ZBTB44, ZBTB44-DT, ZBTB45, ZBTB46, ZBTB48, ZBTB49, ZBTB5, ZBTB6, ZBTB7A, ZBTB7B, ZBTB7C, ZBTB8A, ZBTB8B, ZBTB9, ZC2HC1A, ZC2HC1C, ZC3H10, ZC3H11A,
ZC3H11D, ZC3H12A, ZC3H12C, ZC3H13, ZC3H14, ZC3H15, ZC3H18, ZC3H3, ZC3H4, ZC3H6, ZC3H7A, ZC3H7B, ZC3HAV1, ZC3HC1, ZCCHC10, ZCCHC10P1, ZCCHC17, ZCCHC2, ZCCHC24, ZCCHC4, ZCCHC7, ZCCHC8, ZCCHC9, ZCRB1, ZCWPW1,
ZCWPW2, ZDHHC12, ZDHHC14, ZDHHC16, ZDHHC17, ZDHHC19, ZDHHC2, ZDHHC21, ZDHHC22, ZDHHC23, ZDHHC24, ZDHHC3, ZDHHC4, ZDHHC5, ZDHHC6, ZDHHC7, ZDHHC8, ZDHHC8BP, ZDHHC9, ZEB1, ZEB1-AS1, ZEB2, ZEB2-AS1, ZER1, ZFAND1,
ZFAND2A, ZFAND2A-DT, ZFAND2B, ZFAND3, ZFAND3-DT, ZFAND4, ZFAND5, ZFAND6, ZFAS1, ZFAT, ZFC3H1, ZFHX2, ZFHX3, ZFHX3-AS1, ZFHX4, ZFHX4-AS1, ZFP1, ZFP28, ZFP28-DT, ZFP30, ZFP36, ZFP36L1, ZFP36L2, ZFP37, ZFP62,
ZFP64, ZFP69, ZFP69B, ZFP82, ZFP90, ZFP91, ZFPL1, ZFPM1, ZFPM1-AS1, ZFPM2, ZFR, ZFTRAF1, ZFX, ZFX-AS1, ZFY, ZFYVE1, ZFYVE16, ZFYVE19, ZFYVE21, ZFYVE26, ZFYVE27, ZFYVE28, ZFYVE9, ZGPAT, ZGRF1,
ZHX1, ZHX1-C8orf76, ZHX2, ZHX3, ZIC1, ZIC2, ZIC3, ZIC4, ZIK1, ZKSCAN1, ZKSCAN2, ZKSCAN2-DT, ZKSCAN3, ZKSCAN4, ZKSCAN7, ZKSCAN8, ZMAT3, ZMAT5, ZMIZ1, ZMIZ1-AS1, ZMIZ2, ZMPSTE24, ZMYM1, ZMYM2, ZMYM3,
ZMYM4, ZMYM5, ZMYND10, ZMYND11, ZMYND12, ZMYND15, ZMYND19, ZMYND8, ZNF101, ZNF106, ZNF107, ZNF114, ZNF12, ZNF121, ZNF133, ZNF134, ZNF138, ZNF140, ZNF141, ZNF143, ZNF143-AS1, ZNF146, ZNF148, ZNF165, ZNF169,
ZNF17, ZNF174, ZNF175, ZNF18, ZNF181, ZNF184, ZNF189, ZNF19, ZNF195, ZNF2, ZNF200, ZNF202, ZNF205, ZNF207, ZNF211, ZNF212, ZNF213, ZNF213-AS1, ZNF215, ZNF217, ZNF219, ZNF22-AS1, ZNF221, ZNF223, ZNF224,
ZNF225, ZNF225-AS1, ZNF226, ZNF227, ZNF229, ZNF23, ZNF230-DT, ZNF232, ZNF232-AS1, ZNF234, ZNF236, ZNF236-DT, ZNF24, ZNF248, ZNF25-DT, ZNF250, ZNF251, ZNF252P, ZNF252P-AS1, ZNF253, ZNF254, ZNF260, ZNF263, ZNF264, ZNF266,
ZNF267, ZNF271P, ZNF274, ZNF276, ZNF277, ZNF280D, ZNF281, ZNF282, ZNF283, ZNF284, ZNF292, ZNF295-AS1, ZNF3, ZNF30, ZNF300, ZNF300P1, ZNF302, ZNF304, ZNF311, ZNF316, ZNF317, ZNF319, ZNF32, ZNF320, ZNF322,
ZNF324B, ZNF326, ZNF329, ZNF331, ZNF335, ZNF337, ZNF337-AS1, ZNF33A, ZNF33B, ZNF34, ZNF341, ZNF341-AS1, ZNF343, ZNF345, ZNF346, ZNF347, ZNF350, ZNF354A, ZNF354B, ZNF358, ZNF362, ZNF367, ZNF383, ZNF384, ZNF385A,
ZNF385B, ZNF385D, ZNF391, ZNF394, ZNF395, ZNF397, ZNF398, ZNF407, ZNF407-AS1, ZNF408, ZNF41, ZNF410, ZNF414, ZNF416, ZNF418, ZNF419, ZNF420, ZNF423, ZNF425, ZNF426, ZNF426-DT, ZNF428, ZNF429, ZNF43, ZNF431,
ZNF432, ZNF433-AS1, ZNF436, ZNF436-AS1, ZNF438, ZNF440, ZNF442, ZNF444, ZNF445, ZNF446, ZNF449, ZNF45, ZNF451, ZNF460, ZNF460-AS1, ZNF461, ZNF462, ZNF467, ZNF470, ZNF470-DT, ZNF473, ZNF48, ZNF480, ZNF483, ZNF485,
ZNF486, ZNF487, ZNF490, ZNF491, ZNF493, ZNF496, ZNF500, ZNF501, ZNF503, ZNF503-AS2, ZNF506, ZNF510, ZNF511, ZNF511-PRAP1, ZNF512, ZNF513, ZNF514, ZNF516, ZNF516-AS1, ZNF516-DT, ZNF517, ZNF518A, ZNF521, ZNF524, ZNF525,
ZNF526, ZNF527, ZNF528-AS1, ZNF529, ZNF529-AS1, ZNF530, ZNF532, ZNF540, ZNF541, ZNF542P, ZNF544, ZNF546, ZNF547, ZNF548, ZNF551, ZNF552, ZNF555, ZNF559, ZNF559-ZNF177, ZNF560, ZNF561, ZNF561-AS1, ZNF563, ZNF564, ZNF565,
ZNF566, ZNF566-AS1, ZNF567, ZNF569, ZNF56P, ZNF57, ZNF570, ZNF571, ZNF571-AS1, ZNF573, ZNF574, ZNF575, ZNF576, ZNF577, ZNF579, ZNF580, ZNF581, ZNF582, ZNF582-DT, ZNF584, ZNF585A, ZNF585B, ZNF586, ZNF587B, ZNF589,
ZNF592, ZNF593, ZNF593OS, ZNF594, ZNF594-DT, ZNF595, ZNF596, ZNF597, ZNF598, ZNF600, ZNF605, ZNF606, ZNF606-AS1, ZNF608, ZNF609, ZNF613, ZNF614, ZNF615, ZNF616, ZNF618, ZNF619, ZNF620, ZNF621, ZNF622, ZNF623,
ZNF626, ZNF627, ZNF628, ZNF629, ZNF638, ZNF639, ZNF641, ZNF644, ZNF646, ZNF649, ZNF649-AS1, ZNF652, ZNF652-AS1, ZNF653, ZNF654, ZNF655, ZNF66, ZNF660, ZNF664, ZNF667, ZNF668, ZNF669, ZNF670-ZNF695, ZNF671, ZNF672,
ZNF674, ZNF675, ZNF677, ZNF678, ZNF681, ZNF682, ZNF684, ZNF687, ZNF687-AS1, ZNF688, ZNF689, ZNF69, ZNF691-DT, ZNF692, ZNF692-DT, ZNF695, ZNF696, ZNF697, ZNF699, ZNF7, ZNF70, ZNF700, ZNF701, ZNF702P, ZNF703,
ZNF704, ZNF706, ZNF708, ZNF710, ZNF714, ZNF717, ZNF721, ZNF736, ZNF738, ZNF74, ZNF740, ZNF747, ZNF747-DT, ZNF749, ZNF75A, ZNF75D, ZNF76, ZNF761, ZNF764, ZNF765, ZNF767P, ZNF768, ZNF77, ZNF770, ZNF773,
ZNF775, ZNF776, ZNF777, ZNF778, ZNF778-DT, ZNF780A, ZNF782, ZNF784, ZNF785, ZNF786, ZNF787, ZNF789, ZNF79, ZNF790, ZNF790-AS1, ZNF791, ZNF792, ZNF793, ZNF793-AS1, ZNF799, ZNF8, ZNF8-DT, ZNF8-ERVK3-1, ZNF800, ZNF804A,
ZNF804B, ZNF805, ZNF808, ZNF81, ZNF813, ZNF814, ZNF818P, ZNF821, ZNF827, ZNF83, ZNF830, ZNF836, ZNF837, ZNF839, ZNF84, ZNF84-DT, ZNF841, ZNF843, ZNF845, ZNF85, ZNF850, ZNF850-DT, ZNF852, ZNF853, ZNF860,
ZNF862, ZNF865, ZNF875, ZNF880, ZNF891, ZNF892, ZNF91, ZNF92, ZNF93, ZNFX1, ZNHIT1, ZNHIT6, ZNRD2, ZNRF1, ZNRF2, ZNRF3-AS1, ZPLD1, ZPR1, ZRANB2, ZRANB2-DT, ZRANB3, ZRSR2, ZSCAN10, ZSCAN12, ZSCAN16-AS1,
ZSCAN18, ZSCAN2, ZSCAN23, ZSCAN25, ZSCAN26, ZSCAN29, ZSCAN30, ZSCAN31, ZSCAN32, ZSCAN5A, ZSCAN5A-AS1, ZSCAN5DP, ZSCAN9, ZSWIM1, ZSWIM3, ZSWIM4, ZSWIM6, ZSWIM7, ZSWIM8, ZSWIM9, ZWILCH, ZWINT, ZXDC, ZYG11B, ZYX,
ZZEF1, ZZZ3
